Curated Gene Ontology annotations of one organism
Evidence codes: IDA direct assay

DNA-binding transcription repressor activity (molecular function, GO:0001217)
- T6 (Repressor protein): enables, IDA PMID:30322017

Organism: Halobacterium phage phiH
